Organism: Mus musculus
Source: MSigDB 2026.2.Mm, GO biological process

Members (31):
Abhd4, Alox15, Cept1, Chka, Chkb, Etnk1, Etnk2, Etnppl, Kat5, Lipc, Lpin1, Mfsd2a, Naaa, Napepld, Pcyt2, Pemt, Pisd, Pla2g10, Pla2g15, Pla2g2d, Pla2g3, Pla2g4e, Pla2g6, Plaat1, Plaat3,
Plaat5, Plb1, Pnpla8, Prkaa1, Prkaa2, Selenoi

Gene set: GOBP_PHOSPHATIDYLETHANOLAMINE_METABOLIC_PROCESS
phosphatidylethanolamine metabolic process
Exact source: GO:0046337
